medial cell body glial cell
Drosophila melanogaster, FlyBase phenotype annotations (phenotypic class, or the anatomical structure affected)

Cell body glial cell located in the ventral cell body rind of the embryonic/larval ventral nerve cord, lateral to the medial-most cell body glia. Its position varies between 20% and 80% along the mediolateral axis. It develops from the NB6-4 neuroblast (Beckervordersandforth et al., 2008).

Identifier: FBbt:00001300
Synonyms: M-CBG; medial CBG; medial cortex glial cell; medial cortex-associated glial cell
Parent terms: is a ectodermal derivative; is a larval VNC cell body glial cell

Genes whose perturbation gives this phenotype (3):
- pros (prospero): pros<17> PMID:11641232; pros<17> PMID:11412028
- sim (single-minded): sim<2> (embryonic stage 13) PMID:17457927
- Dr (Drop): Dr<Δ68> PMID:9272951
